Rhinolophus ferrumequinum: curated Gene Ontology annotations
Source: UniProt-GOA
Evidence codes: ISS sequence or structural similarity

1-phosphatidylinositol 4-kinase activity (molecular function, GO:0004430)
- PI4KB (Phosphatidylinositol 4-kinase beta): enables, ISS

14-3-3 protein binding (molecular function, GO:0071889)
- PI4KB: enables, ISS

ATP hydrolysis activity (molecular function, GO:0016887)
- CFTR (Cystic fibrosis transmembrane conductance regulator): enables, ISS

D1 dopamine receptor binding (molecular function, GO:0031748)
- CAV2 (Caveolin-2): enables, ISS PMID:15569306

DNA binding, bending (molecular function, GO:0008301)
- HMGB1 (High mobility group protein B1): enables, ISS

bicarbonate transmembrane transporter activity (molecular function, GO:0015106)
- CFTR: enables, ISS

bubble DNA binding (molecular function, GO:0000405)
- HMGB1: enables, ISS

calcium ion binding (molecular function, GO:0005509)
- CDH2 (Cadherin-2): enables, ISS

chloride channel activity (molecular function, GO:0005254)
- CFTR: enables, ISS

chloride channel inhibitor activity (molecular function, GO:0019869)
- CFTR: enables, ISS

chloride transmembrane transporter activity (molecular function, GO:0015108)
- CFTR: enables, ISS

four-way junction DNA binding (molecular function, GO:0000400)
- HMGB1: enables, ISS

intracellularly ATP-gated chloride channel activity (molecular function, GO:0005260)
- CFTR: enables, ISS

non-sequence-specific DNA binding, bending (molecular function, GO:0044378)
- HMGB1: enables, ISS

oxysterol binding (molecular function, GO:0008142)
- CAV1 (Caveolin-1): enables, ISS

protein-L-histidine N-tele-methyltransferase activity (molecular function, GO:0018064)
- SETD3 (Actin-histidine N-methyltransferase): enables, ISS

proton channel activity (molecular function, GO:0015252)
- STING1 (Stimulator of interferon genes protein): enables, ISS

pyruvate dehydrogenase (acetyl-transferring) kinase activity (molecular function, GO:0004740)
- PDK4 ([Pyruvate dehydrogenase (acetyl-transferring)] kinase isozyme 4, mitochondrial): enables, ISS

signaling adaptor activity (molecular function, GO:0035591)
- STING1: enables, ISS

supercoiled DNA binding (molecular function, GO:0097100)
- HMGB1: enables, ISS

transcription coactivator activity (molecular function, GO:0003713)
- SETD3: enables, ISS

zinc ion binding (molecular function, GO:0008270)
- TES (Testin): enables, ISS

BAT3 complex (cellular component, GO:0071818)
- UBL4A (Ubiquitin-like protein 4A): part of, ISS

FAR/SIP/STRIPAK complex (cellular component, GO:0090443)
- CTTNBP2 (Cortactin-binding protein 2): part of, ISS

Golgi membrane (cellular component, GO:0000139)
- PI4KB: located in, ISS
- STING1: located in, ISS

adherens junction (cellular component, GO:0005912)
- CDH2: located in, ISS

anchoring junction (cellular component, GO:0070161)
- CDH2: located in, ISS

apical plasma membrane (cellular component, GO:0016324)
- CFTR: located in, ISS

axon (cellular component, GO:0030424)
- CDH2: located in, ISS

caveola (cellular component, GO:0005901)
- CAV2: located in, ISS PMID:15703204
- CAV1: located in, ISS

cell surface (cellular component, GO:0009986)
- CDH2: located in, ISS

cell-cell junction (cellular component, GO:0005911)
- CDH2: located in, ISS

chromatin (cellular component, GO:0000785)
- HMGB1: located in, ISS

cytoplasm (cellular component, GO:0005737)
- SETD3: located in, ISS
- SEPTIN8 (Septin-8): located in, ISS
- THOC2 (THO complex subunit 2): located in, ISS
- CAV1: located in, ISS
- TES: located in, ISS
- TNFAIP8L2 (Tumor necrosis factor alpha-induced protein 8-like protein 2): located in, ISS

cytosol (cellular component, GO:0005829)
- UBL4A: located in, ISS

dendritic spine (cellular component, GO:0043197)
- CTTNBP2: located in, ISS

desmosome (cellular component, GO:0030057)
- CDH2: located in, ISS

early endosome (cellular component, GO:0005769)
- CFTR: located in, ISS

early endosome membrane (cellular component, GO:0031901)
- CFTR: located in, ISS

endoplasmic reticulum membrane (cellular component, GO:0005789)
- STING1: located in, ISS
- CFTR: located in, ISS

endoplasmic reticulum-Golgi intermediate compartment membrane (cellular component, GO:0033116)
- STING1: located in, ISS

endosome (cellular component, GO:0005768)
- CAV1: located in, ISS

heterochromatin (cellular component, GO:0000792)
- WDR76 (WD repeat-containing protein 76): located in, ISS

intercalated disc (cellular component, GO:0014704)
- CDH2: located in, ISS

lysosome (cellular component, GO:0005764)
- TNFAIP8L2: located in, ISS

membrane (cellular component, GO:0016020)
- CFTR: located in, ISS

membrane raft (cellular component, GO:0045121)
- CAV1: located in, ISS

mitochondrial inner membrane (cellular component, GO:0005743)
- MT-CYB (Cytochrome b): located in, ISS

mitochondrial outer membrane (cellular component, GO:0005741)
- STING1: located in, ISS

nuclear speck (cellular component, GO:0016607)
- THOC2: located in, ISS

nucleus (cellular component, GO:0005634)
- UBL4A: located in, ISS
- WDR76: located in, ISS
- SETD3: located in, ISS
- CFTR: located in, ISS
- THOC2: located in, ISS
- TNFAIP8L2: located in, ISS

perinuclear region of cytoplasm (cellular component, GO:0048471)
- CAV2: located in, ISS PMID:18081315

pi-body (cellular component, GO:0071546)
- ASZ1 (Ankyrin repeat, SAM and basic leucine zipper domain-containing protein 1): located in, ISS

plasma membrane (cellular component, GO:0005886)
- STING1: located in, ISS
- CFTR: located in, ISS
- CDH2: located in, ISS
- CAV1: located in, ISS

plasma membrane raft (cellular component, GO:0044853)
- CAV2: located in, ISS PMID:15569306

presynapse (cellular component, GO:0098793)
- SEPTIN8: located in, ISS; part of, ISS

proton-transporting ATP synthase complex (cellular component, GO:0045259)
- ATP5PO (ATP synthase peripheral stalk subunit OSCP, mitochondrial): part of, ISS

recycling endosome membrane (cellular component, GO:0055038)
- CFTR: located in, ISS

site of DNA damage (cellular component, GO:0090734)
- WDR76: located in, ISS

synapse (cellular component, GO:0045202)
- SEPTIN8: located in, ISS

DNA damage response (biological process, GO:0006974)
- WDR76: involved in, ISS

DNA geometric change (biological process, GO:0032392)
- HMGB1: involved in, ISS

T cell costimulation (biological process, GO:0031295)
- CAV1: involved in, ISS

actin filament organization (biological process, GO:0007015)
- SETD3: involved in, ISS

autophagosome assembly (biological process, GO:0000045)
- STING1: involved in, ISS

bicarbonate transport (biological process, GO:0015701)
- CFTR: involved in, ISS

cGAS/STING signaling pathway (biological process, GO:0140896)
- STING1: involved in, ISS

caveola assembly (biological process, GO:0070836)
- CAV2: involved in, ISS PMID:12633858

cell-cell adhesion (biological process, GO:0098609)
- CDH2: involved in, ISS

cell-cell adhesion mediated by cadherin (biological process, GO:0044331)
- CDH2: involved in, ISS

cell-cell junction assembly (biological process, GO:0007043)
- CDH2: involved in, ISS

cellular response to cAMP (biological process, GO:0071320)
- CFTR: involved in, ISS

cellular response to fatty acid (biological process, GO:0071398)
- PDK4: involved in, ISS

cellular response to forskolin (biological process, GO:1904322)
- CFTR: involved in, ISS

cellular response to starvation (biological process, GO:0009267)
- PDK4: involved in, ISS

chloride transmembrane transport (biological process, GO:1902476)
- CFTR: involved in, ISS

endoplasmic reticulum organization (biological process, GO:0007029)
- CAV2: involved in, ISS

generation of neurons (biological process, GO:0048699)
- THOC2: involved in, ISS

glial cell differentiation (biological process, GO:0010001)
- CDH2: involved in, ISS

inner ear development (biological process, GO:0048839)
- PI4KB: involved in, ISS

intracellular pH elevation (biological process, GO:0051454)
- CFTR: involved in, ISS

male meiotic nuclear division (biological process, GO:0007140)
- ASZ1: involved in, ISS

membrane hyperpolarization (biological process, GO:0060081)
- CFTR: involved in, ISS

mitochondrion organization (biological process, GO:0007005)
- CAV2: involved in, ISS

multicellular organismal-level water homeostasis (biological process, GO:0050891)
- CFTR: involved in, ISS

negative regulation of cell population proliferation (biological process, GO:0008285)
- TES: involved in, ISS

negative regulation of endothelial cell proliferation (biological process, GO:0001937)
- CAV2: involved in, ISS

neural crest cell development (biological process, GO:0014032)
- CDH2: involved in, ISS

neuron development (biological process, GO:0048666)
- THOC2: involved in, ISS

neuronal stem cell population maintenance (biological process, GO:0097150)
- CDH2: involved in, ISS

nucleosome assembly (biological process, GO:0006334)
- HMGB1: involved in, ISS

obsolete vesicle docking (biological process, GO:0048278)
- CAV2: involved in, ISS PMID:12743374

positive chemotaxis (biological process, GO:0050918)
- MET (Hepatocyte growth factor receptor): involved in, ISS

positive regulation of DNA-templated transcription (biological process, GO:0045893)
- SETD3: involved in, ISS

positive regulation of axon extension (biological process, GO:0045773)
- CDH2: involved in, ISS

positive regulation of dopamine receptor signaling pathway (biological process, GO:0060161)
- CAV2: involved in, ISS PMID:15569306

positive regulation of endothelial cell chemotaxis (biological process, GO:2001028)
- MET: involved in, ISS

positive regulation of protein localization (biological process, GO:1903829)
- CDH2: involved in, ISS

receptor internalization (biological process, GO:0031623)
- CAV1: involved in, ISS

regulation of SNARE complex assembly (biological process, GO:0035542)
- SEPTIN8: involved in, ISS

regulation of fatty acid biosynthetic process (biological process, GO:0042304)
- PDK4: involved in, ISS

regulation of intracellular protein transport (biological process, GO:0033157)
- SEPTIN8: involved in, ISS

regulation of protein stability (biological process, GO:0031647)
- SEPTIN8: involved in, ISS

regulation of pyruvate decarboxylation to acetyl-CoA (biological process, GO:0010510)
- PDK4: involved in, ISS

regulation of uterine smooth muscle contraction (biological process, GO:0070472)
- SETD3: involved in, ISS

response to endoplasmic reticulum stress (biological process, GO:0034976)
- CFTR: involved in, ISS

semaphorin-plexin signaling pathway (biological process, GO:0071526)
- MET: involved in, ISS

skeletal muscle fiber development (biological process, GO:0048741)
- CAV2: involved in, ISS

sperm capacitation (biological process, GO:0048240)
- CFTR: involved in, ISS

spermatogenesis (biological process, GO:0007283)
- ASZ1: involved in, ISS

tail-anchored membrane protein insertion into ER membrane (biological process, GO:0071816)
- UBL4A: involved in, ISS

transepithelial water transport (biological process, GO:0035377)
- CFTR: involved in, ISS

transposable element silencing (biological process, GO:0010526)
- ASZ1: involved in, ISS

type B pancreatic cell development (biological process, GO:0003323)
- CDH2: involved in, ISS

vesicle fusion (biological process, GO:0006906)
- CAV2: involved in, ISS PMID:12743374
